GO term: NADP+ metabolic process
Species: Canis lupus familiaris
Database: Gene Ontology annotations
Description: The chemical reactions and pathways involving nicotinamide adenine dinucleotide phosphate (NADP+), a coenzyme that interconverts with its reduced form, NADPH, in many redox and biosynthetic reactions.
Identifier: GO:0006739
Synonyms: NADP (oxidized) metabolic process; NADP (oxidized) metabolism; NADP (reduced) metabolic process; NADP (reduced) metabolism; NADP metabolic process; NADP metabolism
Parent terms: is a purine nucleotide metabolic process; is a nicotinamide nucleotide metabolic process
Child terms with annotated genes: NADPH regeneration (15); NADP+ biosynthetic process (1); NADP+ catabolic process (2)
Aspect: biological process
Evidence codes: IBA biological aspect of ancestor; IEA electronic annotation

Genes annotated directly (2):
- IDH2 (isocitrate dehydrogenase (NADP(+)) 2): involved in, IBA; IEA
- IDH1 (isocitrate dehydrogenase (NADP(+)) 1): involved in, IBA; IEA

Genes annotated directly: involved in, IEA (4):
PC, NOCT, FMO2, G6PD

Further genes annotated to more specific terms (16):
ACO1, ALDH1L2, H6PD, NADK, NNT, NUDT12, NUDT17, PGD, PGLS, PRPS2, RBKS, RPE, RPIA, SHPK, TALDO1, TKT
